# Rothmund-Thomson syndrome

Organism: Mus musculus
Source: Rat Genome Database disease ontology annotations
Evidence codes: IAGP association of genotype and phenotype; ISO sequence orthology

A skin disease characterized by poikiloderma, congenital bone defects, and an increased risk of osteosarcoma in childhood and skin cancer later in life that has material basis in homozygous or compound heterozygous mutation in the DNA helicase gene RECQL4 on chromosome 8q24.

Genes annotated directly (2):
- Recql4 (RecQ protein-like 4): IAGP from MouseDO; ISO from ClinVar PMID:10319867; ISO PMID:10678659; 1 more
- Dna2 (DNA replication helicase/nuclease 2): ISO from ClinVar PMID:25741868

Further genes annotated to more specific terms (1):
Anapc1

Identifier: DOID:2732
Synonyms: congenital poikiloderma; poikiloderma congenitale; poikiloderma congenitale of Rothmund-Thomson; poikiloderma congenitales; poikiloderma of Rothmund Thomson; Rothmund-Thomson poikiloderma
Parent terms: is a syndrome; is a Skin Abnormalities; is a Infant, Newborn, Diseases; is a Genetic Skin Diseases; is a DNA Repair-Deficiency Disorders
Child terms with annotated genes: rapadilino syndrome (1); Rothmund-Thomson Syndrome Type 1 (1); Rothmund-Thomson Syndrome Type 2 (2)
